Fanconi anemia complementation group A
Mus musculus, Rat Genome Database disease ontology annotations

A Fanconi anemia that has material basis in homozygous or compound heterozygous mutation in the FANCA gene on chromosome 16q24.

Identifier: DOID:0111095
Synonyms: FANCA; FANCA-RELATED CONDITION; FANCONI ANEMIA, GROUP A
Parent terms: is a autosomal recessive disease; is a Fanconi anemia
Evidence codes: IAGP association of genotype and phenotype; ISO sequence orthology

Genes annotated directly (11):
- Brca1 (breast cancer 1, early onset): ISO from ClinVar PMID:24569164
- Fanca (Fanconi anemia, complementation group A): IAGP from MouseDO; ISO from OMIM; ISO from ClinVar PMID:08896563
- Fancc (Fanconi anemia, complementation group C): ISO from ClinVar PMID:25741868
- Fancd2 (Fanconi anemia, complementation group D2): ISO from ClinVar PMID:25168418
- Fancg (Fanconi anemia, complementation group G): ISO from ClinVar PMID:25741868
- Fanci (Fanconi anemia, complementation group I): ISO from ClinVar PMID:25741868
- Fancl (Fanconi anemia, complementation group L): ISO from ClinVar PMID:17576681
- Fancm (Fanconi anemia, complementation group M): ISO from ClinVar PMID:25741868
- Slx4 (SLX4 structure-specific endonuclease subunit): ISO from ClinVar PMID:21240277
- Vrk2 (vaccinia related kinase 2): ISO from ClinVar PMID:19405097
- Zfp469 (zinc finger protein 469): ISO from ClinVar PMID:25168418
